Organism: Homo sapiens
Source: miEAA, GO Annotations indirect mature

microRNAs (4):
- hsa-miR-150-5p
- hsa-miR-335-5p
- hsa-miR-378a-3p
- hsa-miR-422a

microRNA set: myeloid progenitor cell differentiation (GO:0002318)
